# Trachea-ciliated cell

Organism: Homo sapiens
Source: Harmonizome dataset Tabula Sapiens Gene-Cell Associations
Set type: cell type
Association: gene-cell type associations by differential expression of gene across cell types
Measurement: gene expression by RNA-seq

ciliated cell from trachea associated with CL_0000064 (Tabula Sapiens)

Genes (100):
OMG, CCDC17, AGBL2, DLEC1, CFAP54, NEK10, SPAG8, ECT2L, DRC2, CFAP70, DNAH3, DNAH7, CDHR3, DYNLRB2, ENKUR, DNAH6, LRRC23, KCNRG, RSPH4A, FHAD1, RSPH1, ZMYND10, DNAH12, MEIG1, CFAP74,
WDR49, SPAG17, DNAAF1, CCDC39, CCDC78, DRC12, CFAP43, HYDIN, TTLL9, LRGUK, AK7, CFAP45, TMEM232, EFCAB10, SAXO2, PPIL6, NEK5, LRRC46, TSNAXIP1, CIMIP2B, CFAP53, ASB14, SAXO4, TMEM231, ROPN1L,
LRRC74B, DRC10, CFAP184, MYCBPAP, MORN3, FKBP6, FBXO15, RSPH9, DNAH9, DNAH10, EFCAB12, FOXJ1, DNAH2, FAM227A, DNAJB13, NHLRC4, CCDC81, TTLL10, TPPP3, TTC21A, SPA17, LRRIQ1, PRR29, RSPH10B2, TSPAN19,
DNAI2, CROCC2, KIF19, GRM7, CFAP263, NME9, CFAP57, MAPK15, LRRC56, CIMAP3, CCDC146, LRTOMT, MDH1B, TMEM190, CDHR4, CFAP58, RSPH10B, EFHC1, SMKR1, EPPIN, CHST6, RIBC2, DCDC2B, DRC9, VWA3A
